Organism: Danio rerio
Source: Alliance of Genome Resources curated wild-type expression
Aspect: zebrafish anatomy

Genes expressed here (1):
- lyve1b (lymphatic vessel endothelial hyaluronic receptor 1b): (Larval:Protruding-mouth, RNA in situ) PMID:20549745

Structure: intersegmental lymph vessel
Lymph vessel that is located between the somites.
Identifier: ZFA:0005319
Synonyms: islv
Parent terms: is a lymph vasculature
